GO term: glycinergic synapse
Species: Danio rerio
Database: Gene Ontology annotations
Description: A synapse that uses glycine as a neurotransmitter.
Identifier: GO:0098690
Parent terms: is a synapse
Aspect: cellular component
Evidence codes: IBA biological aspect of ancestor

Genes annotated directly (3):
- glra3 (glycine receptor, alpha 3): is active in, IBA
- glra1 (glycine receptor, alpha 1): is active in, IBA
- glra4a (glycine receptor, alpha 4a): is active in, IBA
